# gamma-delta T cell activation

Organism: Bos taurus
Source: Gene Ontology annotations
Aspect: biological process
Evidence codes: IBA biological aspect of ancestor; ISS sequence or structural similarity

The change in morphology and behavior of a gamma-delta T cell resulting from exposure to a mitogen, cytokine, chemokine, cellular ligand, or an antigen for which it is specific.

Genes annotated directly (2):
- CXADR (CXADR Ig-like cell adhesion molecule): involved in, ISS
- LOC112443864 (MHC class I polypeptide-related sequence B): involved in, IBA

Further genes annotated to more specific terms (1):
LOC101905453

Identifier: GO:0046629
Synonyms: gamma-delta T lymphocyte activation; gamma-delta T-cell activation; gamma-delta T-lymphocyte activation
Parent terms: is a T cell activation
Child terms with annotated genes: gamma-delta T cell differentiation (1)
